Organism: Saccharomyces cerevisiae
Source: YeastEnrichr library PPI Hubs BioGRID 2018
Set type: interaction partners of the named gene

Genes (98):
VID24 IDH2 YCG1 BRN1 KIP3 SDD3 PTM1 BFR1 DHH1 KAR3 GCN5 AHA1 PUF3 MAE1 RPT5 SUS1 DBF2 VIK1 PSA1 VAM6 SPT15 DYN1 TAF12 CSE1 SPT8
VID27 REA1 ECM29 FUR1 PAC2 PDR12 ERG26 ELP2 HHF1 UBC CIN1 RVB1 STU1 CSE4 UBP15 RPN1 LYS12 SMC5 RLP7 SBP1 SSB2 SGF73 PUF2 SPT7 RPN11
BUD27 TUB1 TAF9 STU2 YCS4 RPA135 KAR9 SML1 SHE1 KAP122 NMD5 SPC110 FIS1 PLP1 DSN1 CCT7 RPC82 SGF29 RPL18A LSM1 ECM30 CNN1 HSP42 SPB4 UFD4
PHO4 KIP2 GCN1 ADA2 TAF6 LRS4 SMC2 HSP150 NAB2 MSN5 RVB2 SMC4 TUB3 ATG4 TAF5 SET4 RBL2 ESA1 CYS4 CRM1 CCT3 UBP3 SUP35

Gene list: TUB2
